Organism: Macaca mulatta
Source: Gene Ontology annotations
Aspect: biological process
Evidence codes: IBA biological aspect of ancestor; IEA electronic annotation

Genes annotated directly (1):
- FYCO1 (FYVE and coiled-coil domain autophagy adaptor 1): involved in, IBA; IEA

GO term: plus-end-directed vesicle transport along microtubule
The directed movement of a vesicle towards the plus end of a microtubule, mediated by motor proteins. This process begins with the attachment of a vesicle to a microtubule, and ends when the vesicle reaches its final destination.
Identifier: GO:0072383
Synonyms: microtubule plus-end-directed vesicle localization
Parent terms: is a vesicle transport along microtubule; is a plus-end-directed organelle transport along microtubule
